Organism: Rattus norvegicus
Source: Gene Ontology annotations
Aspect: cellular component
Evidence codes: IBA biological aspect of ancestor; IDA direct assay; IEA electronic annotation; ISO sequence orthology; ISS sequence or structural similarity

Genes annotated directly (13):
- Septin9: part of, ISS; IBA; ISO
- Septin6: part of, IBA; IEA; ISO
- Septin4: part of, IBA; ISO
- Septin7: part of, IEA; ISS; IBA; ISO
- Septin5: part of, IDA PMID:17685441; IBA; ISO
- Septin12: part of, IBA; IEA; ISO
- Septin8: part of, IBA; ISO
- Septin10: part of, IBA
- Septin2: part of, IBA; ISO
- Septin14: part of, IBA; IEA
- Septin3: part of, ISS; IBA; ISO
- Septin11: part of, ISS; IBA; ISO
- Septin1: part of, IBA

Genes annotated directly: part of, IEA (4):
- LOC102550225 (septin-7-like)
- LOC134483113 (septin-7-like)
- LOC134483166 (septin-7-like)
- Septin7-ps5

GO term: septin complex
A protein complex containing septins. Typically, these complexes contain multiple septins and are oligomeric.
Identifier: GO:0031105
Parent terms: is a protein-containing complex; part of cell cortex; part of septin cytoskeleton
